dihydrolipoyllysine-residue succinyltransferase activity
Candida tropicalis MYA-3404, Gene Ontology annotations

Catalysis of the reaction: N(6)-[(R)-dihydrolipoyl]-L-lysyl-[2-oxoglutarate dehydrogenase complex component E2] + succinyl-CoA = N(6)-[(R)-S(8)-succinyldihydrolipoyl]-L-lysyl-[2-oxoglutarate dehydrogenase complex component E2] + CoA.

Identifier: GO:0004149
Synonyms: dihydrolipoamide S-succinyltransferase activity
Parent terms: is a S-succinyltransferase activity; is a catalytic activity, acting on a protein
Aspect: molecular function
Evidence codes: IEA electronic annotation

Genes annotated directly (1):
- KGD2 (alpha-ketoglutarate dehydrogenase): enables, IEA
